GO term: developmental growth
Species: Gallus gallus
Database: Gene Ontology annotations
Description: The increase in size or mass of an entire organism, a part of an organism or a cell, where the increase in size or mass has the specific outcome of the progression of the organism over time from one condition to another.
Identifier: GO:0048589
Parent terms: is a growth; part of developmental process
Child terms with annotated genes: multicellular organism growth (5); organ growth (23); tissue regeneration (24); developmental cell growth (44); skeletal muscle tissue growth (4); synaptic assembly at neuromuscular junction (2); cardiac muscle tissue growth (4); developmental growth involved in morphogenesis (47)
Aspect: biological process
Evidence codes: IDA direct assay; IEA electronic annotation

Genes annotated directly (1):
- PCK1 (phosphoenolpyruvate carboxykinase 1): involved in, IDA PMID:2992770

Genes annotated directly: involved in, IEA (5):
- BIN3 (bridging integrator 3)
- CRB2 (crumbs 2, cell polarity complex component)
- KDF1 (keratinocyte differentiation factor 1)
- LOC121110182 (protein eyes shut homolog)
- STRA6 (stimulated by retinoic acid 6)

Further genes annotated to more specific terms (97):
- A0A8V0Z6U3
- A0A8V0ZYL9
- ALCAM (activated leukocyte cell adhesion molecule)
- ANXA1 (annexin A1)
- ANXA2 (annexin A2)
- APOA5 (apolipoprotein A5)
- APOD (apolipoprotein D)
- ATF2 (activating transcription factor 2)
- BLOC1S6 (biogenesis of lysosomal organelles complex 1 subunit 6)
- BMP10 (bone morphogenetic protein 10)
- BSG (basigin)
- C9orf72 (C9orf72-SMCR8 complex subunit homolog)
- CCN3 (cellular communication network factor 3)
- CD81 (CD81 molecule)
- CD9 (CD9 molecule)
- CER1 (cerberus 1, DAN family BMP antagonist)
- CFLAR (CASP8 and FADD like apoptosis regulator)
- CHRNA1 (cholinergic receptor nicotinic alpha 1 subunit)
- CHRND (cholinergic receptor nicotinic delta subunit)
- COBL (cordon-bleu WH2 repeat protein)
- CPNE1 (copine 1)
- CTDSPL2 (CTD small phosphatase like 2)
- CTNNB1 (catenin beta 1)
- CYFIP1 (cytoplasmic FMR1 interacting protein 1)
- CYFIP2 (cytoplasmic FMR1 interacting protein 2)
- DCAF13 (DDB1 and CUL4 associated factor 13)
- DCLK1 (doublecortin like kinase 1)
- DDR2 (discoidin domain receptor tyrosine kinase 2)
- DLL1 (delta like canonical Notch ligand 1)
- EDN2 (endothelin 2)
- EDN3 (endothelin 3)
- EFHC2 (EF-hand domain containing 2)
- EFNA5 (ephrin A5)
- EP300 (E1A binding protein p300)
- ERBB4 (erb-b2 receptor tyrosine kinase 4)
- EXFABP (extracellular fatty acid-binding protein)
- FBLN5 (fibulin 5)
- FGF1 (fibroblast growth factor 1)
- FGF10 (fibroblast growth factor 10)
- FGF2 (fibroblast growth factor 2)
- FLRT1 (fibronectin leucine rich transmembrane protein 1)
- FLRT3 (fibronectin leucine rich transmembrane protein 3)
- FN1 (fibronectin 1)
- FZD9 (frizzled class receptor 9)
- GAP43 (growth associated protein 43)
- GATA4 (GATA binding protein 4)
- HDGFRP2 (hepatoma-derived growth factor-related protein 2)
- IGF1 (insulin like growth factor 1)
- IMPACT (impact RWD domain protein)
- KIF26B (kinesin family member 26B)
- KMT2D (lysine methyltransferase 2D)
- LARGE1 (LARGE xylosyl- and glucuronyltransferase 1)
- LEPR (leptin receptor)
- LHX1 (LIM homeobox 1)
- LLPH (LLP homolog, long-term synaptic facilitation factor)
- LRP4 (LDL receptor related protein 4)
- MSTN (myostatin)
- MUSTN1 (musculoskeletal, embryonic nuclear protein 1)
- MYO10L (myosin-X-like)
- MYOD1 (myogenic differentiation 1)
- NINJ1 (ninjurin 1)
- NINJ2 (ninjurin 2)
- NKD1 (naked cuticle homolog 1)
- NOTCH1 (notch 1)
- NPPC (natriuretic peptide C)
- NPR2 (natriuretic peptide receptor 2)
- NRN1 (neuritin 1)
- NRN1L (neuritin 1 like)
- NRP2 (neuropilin 2)
- NTRK2 (neurotrophic receptor tyrosine kinase 2)
- OSTN (osteocrin)
- PRICKLE1 (prickle planar cell polarity protein 1)
- RARB (retinoic acid receptor beta)
- RBP4 (retinol binding protein 4)
- S100B (S100 calcium binding protein B)
- S1PR1 (sphingosine-1-phosphate receptor 1)
- SDC3 (syndecan 3)
- SEMA5A (semaphorin 5A)
- SEMA5B (semaphorin 5B)
- SHH (sonic hedgehog)
- SLIT1 (slit guidance ligand 1)
- SLIT2 (slit guidance ligand 2)
- SLIT3 (slit guidance ligand 3)
- SOX9 (SRY-box 9)
- SSNA1L (SS nuclear autoantigen 1 like)
- STC1 (stanniocalcin 1)
- SYNGAP1 (synaptic Ras GTPase activating protein 1)
- TGFB2 (transforming growth factor beta 2)
- TMEM182 (transmembrane protein 182)
- TNN (tenascin N)
- TP53TG5 (TP53 target 5)
- TSKU (tsukushi, small leucine rich proteoglycan)
- TTR (transthyretin)
- ULK1 (unc-51 like autophagy activating kinase 1)
- ULK2 (unc-51 like autophagy activating kinase 2)
- VPS54 (VPS54 subunit of GARP complex)
- YAP1 (Yes associated protein 1)
